Organism: Homo sapiens
Source: Gene Ontology annotations
Aspect: molecular function
Evidence codes: IBA biological aspect of ancestor; IDA direct assay; IEA electronic annotation; IMP mutant phenotype; TAS traceable author statement

Genes annotated directly (6):
- ALKBH4: enables, TAS PMID:23673617
- JMJD1C (jumonji domain containing 1C): enables, IMP PMID:24240613; IEA
- JMJD6: enables, IDA (has input ESR1) PMID:24498420
- KDM1A: enables, IMP PMID:17805299
- RIOX1 (ribosomal oxygenase 1): enables, IDA (has input CGAS) PMID:35210392; IEA
- RSBN1L (round spermatid basic protein 1 like): enables, IBA

Further genes annotated to more specific terms (27):
- HR
- KDM1B
- KDM2A
- KDM2B
- KDM3A
- KDM3B
- KDM4A
- KDM4B
- KDM4C
- KDM4D
- KDM4E
- KDM4F
- KDM5A
- KDM5B
- KDM5C
- KDM5D
- KDM6A
- KDM6B
- KDM7A
- KDM8
- PHF2 (PHD finger protein 2)
- PHF8 (PHD finger protein 8)
- RAD23A (RAD23 nucleotide excision repair protein A)
- RAD23B (RAD23 nucleotide excision repair protein B)
- RIOX2 (ribosomal oxygenase 2)
- RSBN1 (round spermatid basic protein 1)
- UTY (ubiquitously transcribed tetratricopeptide repeat containing, Y-linked)

GO term: protein demethylase activity
Catalysis of the removal of a methyl group from a protein.
Identifier: GO:0140457
Parent terms: is a demethylase activity; is a catalytic activity, acting on a protein
Child terms with annotated genes: histone demethylase activity (31)
